GO term: response to amyloid-beta
Species: Sus scrofa
Database: Gene Ontology annotations
Description: Any process that results in a change in state or activity of a cell or an organism (in terms of movement, secretion, enzyme production, gene expression, etc.) as a result of a amyloid-beta stimulus.
Identifier: GO:1904645
Synonyms: response to beta-amyloid
Parent terms: is a response to nitrogen compound; is a response to oxygen-containing compound
Child terms with annotated genes: cellular response to amyloid-beta (20)
Aspect: biological process
Evidence codes: IEA electronic annotation

Genes annotated directly: involved in, IEA (9):
AGER, CACNA1A, CACNA1B, CALCR, CHRNA7, FYN, MMP2, MMP9, RAMP3

Further genes annotated to more specific terms (17):
CACNA2D1, ICAM1, TYROBP, TLR6, PSEN1, ADRB2, SNX6, EPHA4, APP, TREM2, GJA1, TLR4, NGFR, SYK, PRNP, GRM5, VCAM1
